# ZNF510 (zinc finger protein 510)

Organism: Homo sapiens
Source: ChEA3 tissue library, fibroblast
Content: genes co-expressed with the factor in samples of this tissue

Co-expressed genes (300):
FOXD4L1, RP11-622A1.1, KARS1P1, ZNF12, B4GALT6, RP11-265B8.5, ANKFY1, CLASP2, ANKS6, PHF3, DDX6, RP1-253B10.1, UBR5, CPEB3, SCAF8, ADO, SF3B1, GABRA6, RP11-737O24.3, BRD7, TCF20, BIRC6, RANBP2, MATR3, PDC,
WDFY3, HECTD1, PCDHAC1, MRPL35P3, MGA, MIER3, HERC1, NLK, CHD8, CLTC, BLTP1, RALGAPB, TAOK1, MED13, NRSN1, SPTBN1, RLIM, PCM1, NSD1, RLF, PIK3R1, KIDINS220, RC3H2, NUFIP2, LRBA,
DICER1, SBF2, KDM5B, ZNF609, CELF1, ZNF552, ANKRD17, SPG11, U2SURP, ATF7IP, EIF4B, CEP350, CSRNP3, SENP6, MYCBP2, KIF5C, NCOA1, DDX17, RASGRP1, PANK3, PIK3C2A, PRKAB2, RMND5A, XPR1, NHSL2,
RALGAPA1, CAND1, MTOR, ZFR, LRRC37A16P, B3GALNT2, FAT3, EXOC4, PIKFYVE, NBAS, PUM1, ZDBF2, UTRN, DCLK1, ROBO1, API5, CEP85L, RP11-19G24.2, ZNF398, GTPBP1, DMXL1, SCAMP5, CRY2, APC, GIGYF2,
BCL2L1, PEG10, TTBK1, AFF4, PARD3, KIF1A, PPM1L, PRKDC, ATP8A1, TRAPPC8, CHD4, SNRPBP1, BRAF, SECISBP2L, KIF1B, VPS13D, AKAP11, ALMS1, ANK2, RELCH, ARFGEF1, SETD2, STRN, KRTAP5-2, SMCHD1,
GRM5, CLCN4, BTAF1, SPTAN1, KRAS, SEPTIN3, MIB1, CAPRIN1, DST, MRPS30, RP3-352A20.1, FEM1B, GPRIN3, WAC, ZBTB37, NAP1L2, DUSP26, RP11-386I23.1, BRSK1, GOLGA2P7, CTNNB1, MTCL3, TNKS, GTF2I, NCAM2,
RRM2B, TMOD2, DDX24, LNPEP, GRK3, RABEP1, AEN, ZFYVE9, YWHAG, PAIP1, FBXW11, DYRK1A, RBM15, DUSP8, USP24, ASH1L, SP3, YTHDC1, ARHGEF12, BRWD1, SMCR8, AGFG1, SMARCA5, USP9X, DIP2B,
PSD3, DHX9, REPS1, DYNC1H1, ZMYM2, HOMER1, PCNX1, USP32, NUP98, CEP120, MAPK6, BRSK2, LMTK2, CERS6, SNN, CCDC88A, CHD6, ITPR1, CAMK4, RRAGD, RORA, AC012078.2, KMT2A, RAD23B, DOP1A,
DTX3, SACS, SLAIN1, FAT1, MYT1L, NBEA, CCNE1, ZNF91, AMBRA1, HNRNPC, NRXN2, HLF, PCLO, ATM, EXOC6B, TET2, PKP4, SNAP25, KLHL11, AP1G1, SLC23A2, PRRC2C, PLCG2, KBTBD11, RARB,
MYO1B, PPEF2, CYFIP2, ZNF780B, IGF1, EIF4ENIF1, CTD-2545M3.6, DDHD1, PIP4K2B, FOXK1, R3HDM2P1, TTC4, PRKCE, ADAM22, NCOA2, GPR15, ZKSCAN2, ICE1, ADGRL1, ZNF776, MIA3, FAM169A, HTR7P1, TNPO1, DOCK3,
VN1R46P, SCRN1, PHC3, XPO1, SBF1, AKAP8L, TASOR2, SFPQ, CREBZF, SETDB1, ARHGAP12, CRYBG3, RBM12B, ZC3H6, UBC, CEP192, SETX, RFC1, ADGRB3, RUFY3, SESN3, NDUFS1, LMTK3, XPO4, NCKAP1,
KRIT1, EFNA3, SYT1, KLHL36, ECPAS, FBXO21, TNKS2, AFDN, KDM1A, ARHGAP5, ANAPC1, ZNF646, SYNE1, FAM91A1, ADAR, GTF3C1, ZNF329, JMJD1C, MAP3K10, DLX1, PCSK1N, FAM131B, RP11-480G7.2, RIMBP2, TP53BP1
